cholesterol efflux
Xenopus tropicalis, Gene Ontology annotations

The directed movement of cholesterol, cholest-5-en-3-beta-ol, out of a cell or organelle.

Identifier: GO:0033344
Synonyms: cholesterol export
Parent terms: is a cholesterol transport
Aspect: biological process
Evidence codes: IBA biological aspect of ancestor; IEA electronic annotation

Genes annotated directly (2):
- abcg1 (ATP binding cassette subfamily G member 1): acts upstream of or within, IEA | involved in, IBA
- abcg4 (ATP binding cassette subfamily G member 4): acts upstream of or within, IEA | involved in, IBA

Genes annotated directly: involved in, IBA (12):
apoa1 apoe scarb1 apoa5 abcg8 LOC101730739 npc2 soat1 soat2 abcg5 apoa4 apom
